# ezetimibe

Organism: Homo sapiens
Source: Harmonizome dataset CTD Gene-Chemical Interactions
Set type: chemical
Association: gene-chemical associations by manual literature curation
Measurement: association by literature curation

A beta-lactam that is azetidin-2-one which is substituted at 1, 3, and 4 by p-fluorophenyl, 3-(p-fluorophenyl)-3-hydroxypropyl, and 4-hydroxyphenyl groups, respectively (the 3R,3'S,4S enantiomer). (Chemical Entities of Biological Interest Ontology, CHEBI_49040)

Genes (10):
ABCB11, APOA1, CRP, HMGCR, PLA2G7, TNF, UGT1A1, UGT1A3, UGT2B15, UGT2B7

Link: http://ctdbase.org/detail.go?type=chem&acc=C108606
